Organism: Homo sapiens
Source: Enrichr library Jensen COMPARTMENTS
Set type: proteins located in a subcellular compartment
Resource: http://compartments.jensenlab.org/

Genes (436):
ACTB, ACTL6A, ACTR5, ACTR8, AFF4, AKAP8L, ALKBH1, ANKRD17, ANKRD2, ANP32E, APTX, AR, ARID1A, ARRB1, ASF1A, ASF1B, ASH2L, ASXL1, ATRX, BAHCC1, BAHD1, BAZ1B, BAZ2A, BCAS3, BEND3,
BRD8, BRMS1, BRMS1L, CALCOCO1, CAPN2, CBX1, CBX2, CBX3, CBX5, CBX6, CBX7, CBX8, CCAR2, CCND2, CDCA5, CDK4, CDKN2A, CEBPB, CENPA, CENPC, CHAF1A, CHAF1B, CHD4, CHD5, CHEK1,
CITED2, CNOT12, COPS9, CREB1, CREBBP, CSNK2A1, CTNNB1, CTR9, DDX11, DDX6, DFFA, DFFB, DLX5, DNMT1, DNMT3A, DNTT, DPF2, DSCC1, DVL3, E2F1, E2F4, EED, EHMT2, ELL, EME1,
EME2, ENC1, EP400, ESCO1, ESCO2, ESR1, ETV3, EXOSC10, EXOSC3, EXOSC4, EXOSC5, EZH2, FAM111A, FBH1, FOXC1, FOXD3, FOXH1, GABPA, GATA3, GATAD2B, H1-0, H1-1, H1-10, H1-2, H1-3,
H1-4, H1-5, H1-6, H1-7, H1-8, H2AB1, H2AB3, H2AC1, H2AC11, H2AC12, H2AC13, H2AC14, H2AC15, H2AC16, H2AC17, H2AC18, H2AC20, H2AC21, H2AC25, H2AC4, H2AC6, H2AC7, H2AC8, H2AJ, H2AP,
H2AX, H2AZ1, H2AZ2, H2BC1, H2BC10, H2BC11, H2BC12, H2BC13, H2BC14, H2BC15, H2BC17, H2BC18, H2BC21, H2BC26, H2BC3, H2BC4, H2BC5, H2BC6, H2BC7, H2BC8, H2BC9, H2BW1, H2BW2, H3-3A, H3-3B,
H3-4, H3-5, H3C1, H3C10, H3C11, H3C12, H3C15, H3C2, H3C3, H3C4, H3C6, H3C7, H3C8, H4C1, H4C11, H4C12, H4C13, H4C14, H4C15, H4C16, H4C2, H4C3, H4C4, H4C5, H4C6,
H4C7, H4C8, H4C9, HAND2, HAT1, HDAC1, HDAC2, HELLS, HIC1, HIRA, HLCS, HMGA1, HMGA2, HMGB2, HMGN1, HMGN2, HMGN3, HMGN4, HMGN5, HNRNPC, HNRNPK, HP1BP3, HR, HSF1, HTRA2,
ICE1, ICE2, IKZF1, INCENP, ING2, ING3, INO80, INO80B, INO80C, INO80E, IPO4, IRF1, IRF4, JMJD1C, JUN, JUNB, JUND, KAT2A, KAT5, KAT6A, KAT6B, KDM1A, KDM3A, KDM3B, KDM4A,
KDM4C, KDM4D, KIF22, KLF1, KLF4, KLHDC3, KMT5C, L3MBTL1, LDB1, LRWD1, MACROH2A1, MACROH2A2, MAEL, MAF, MAGED1, MAU2, MBD1, MBD2, MBD3, MBD4, MCM2, MCM7, MCMBP, MCRS1, MECP2,
MED1, MEF2A, MEN1, MIS18A, MIXL1, MORF4L1, MPHOSPH8, MSH6, MTA2, MTBP, MUC1, MXD1, MYCN, MYOD1, NACC2, NASP, NCAPD3, NCOA1, NCOA3, NCOR1, NCOR2, NEDD4, NFATC1, NFATC2, NFE2L2,
NFRKB, NIPBL, NPM2, NR1D1, NR1H3, NR1H4, NRIP1, NSMF, NUCKS1, NUFIP1, OIP5, ORC2, PADI2, PARK7, PARPBP, PAWR, PAX6, PCGF2, PDS5A, PDS5B, PELP1, PHC2, PHF12, PHOX2A, PHOX2B,
PINK1, PLCB1, PLK1, PLK2, POGZ, POLR3D, POLR3G, POU4F1, PPARD, PPARGC1A, PPP1R10, PRM1, PRM2, PRM3, PSIP1, RAD17, RAD21, RAD50, RAD51, RAD51AP1, RARA, RARG, RB1, RBBP4, RBMX,
RCC1, RELA, RFX3, RING1, RNF2, RNF20, RNF40, RPA2, RRP1B, RRP8, RUNX2, RUNX3, RUVBL1, RUVBL2, RXRA, SALL1, SALL4, SAP130, SATB1, SCRT2, SETD1A, SETD3, SFPQ, SFR1, SHPRH,
SIN3A, SIN3B, SINHCAF, SIRT1, SIRT2, SIRT6, SIRT7, SKIC3, SKIC8, SLF1, SLF2, SMAD2, SMAD3, SMAD4, SMARCA2, SMARCA4, SMARCAD1, SMARCB1, SMARCC1, SMARCC2, SMARCD2, SMARCD3, SMARCE1, SMC3, SNAI2,
SNW1, SOX18, SP1, SPI1, SRF, STAG1, STAG2, STAT1, STAT3, STAT6, SUDS3, SUMO1, SUPT6H, SUV39H1, SUV39H2, SUZ12, SWI5, TAF1, TAF4, TAF5, TAL1, TBP, TBXT, TCF12, TCF3,
TCF4, TCF7, TCF7L2, TCP1, TFPT, THRB, TIMELESS, TIPIN, TMPO, TNP1, TNP2, TNRC18, TOX4, TP53, TP63, TP73, TRIM24, TRIM28, TRNP1, TRPS1, TRRAP, TTC21B, UBE2A, UBE2B, UBE2U,
UBR2, UCHL5, UHRF2, UPF1, USP3, WAPL, WBP2, WDR82, YY1, ZC3H8, ZNHIT1

Gene list: Chromatin
